Organism: Sus scrofa
Source: Gene Ontology annotations
Aspect: biological process
Evidence codes: IEA electronic annotation; ISS sequence or structural similarity

Genes annotated directly (1):
- CAPN3 (calpain 3): involved in, ISS

Genes annotated directly: involved in, IEA (14):
ADAM9 FGG ITPKA ITPR3 PDCD6 PPP3CA SEC31A SLC25A13 THBS1 TNNT2 TRPC1 TRPC3 TRPV5 VPS54

Further genes annotated to more specific terms (41):
- ACER1 (alkaline ceramidase 1)
- ADGRV1 (adhesion G protein-coupled receptor V1)
- ALOX15 (arachidonate 15-lipoxygenase)
- ALOX5AP (arachidonate 5-lipoxygenase activating protein)
- CARF
- CASR
- CHP2 (calcineurin like EF-hand protein 2)
- CLIC4 (chloride intracellular channel 4)
- CPNE1 (copine 1)
- CPNE2 (copine 2)
- CPNE3 (copine 3)
- CPNE4 (copine 4)
- CPNE5 (copine 5)
- CPNE6 (copine 6)
- CPNE8 (copine 8)
- CPNE9 (copine family member 9)
- CRHBP (corticotropin releasing hormone binding protein)
- DPEP1 (dipeptidase 1)
- HPCA (hippocalcin)
- IQGAP1 (IQ motif containing GTPase activating protein 1)
- ITPKC (inositol-trisphosphate 3-kinase C)
- KCNH1 (potassium voltage-gated channel subfamily H member 1)
- KCNMB1 (potassium calcium-activated channel subfamily M regulatory beta subunit 1)
- KCNMB2 (potassium calcium-activated channel subfamily M regulatory beta subunit 2)
- KCNMB3 (potassium calcium-activated channel subfamily M regulatory beta subunit 3)
- KCNMB4 (potassium calcium-activated channel subfamily M regulatory beta subunit 4)
- MEF2A (myocyte enhancer factor 2A)
- MEF2C (myocyte enhancer factor 2C)
- MICU2
- MICU3
- NEUROD2 (neuronal differentiation 2)
- PLCG2 (phospholipase C gamma 2)
- PRKAA1 (protein kinase AMP-activated catalytic subunit alpha 1)
- PRKAA2 (protein kinase AMP-activated catalytic subunit alpha 2)
- RASAL1 (RAS protein activator like 1)
- RYR1 (ryanodine receptor 1)
- RYR2 (ryanodine receptor 2)
- SLC25A24 (solute carrier family 25 member 24)
- SMPD1 (sphingomyelin phosphodiesterase 1)
- TRPM2 (transient receptor potential cation channel subfamily M member 2)
- WNT5A (Wnt family member 5A)

GO term: response to calcium ion
Any process that results in a change in state or activity of a cell or an organism (in terms of movement, secretion, enzyme production, gene expression, etc.) as a result of a calcium ion stimulus.
Identifier: GO:0051592
Synonyms: response to Ca2+ ion
Parent terms: is a response to metal ion
Child terms with annotated genes: detection of calcium ion (6); cellular response to calcium ion (37)
